Organism: Mus musculus
Source: miEAA, GO Annotations indirect mature

microRNAs (44):
mmu-miR-466i-5p mmu-miR-694 mmu-miR-466o-3p mmu-miR-149-5p mmu-miR-467f mmu-miR-152-3p mmu-miR-3572-3p mmu-miR-136-5p mmu-miR-148a-3p mmu-miR-3110-3p mmu-miR-181a-5p mmu-miR-466q mmu-miR-335-3p mmu-miR-15a-5p mmu-miR-466d-5p mmu-miR-669c-3p mmu-miR-24-3p mmu-miR-9-5p mmu-miR-340-5p mmu-miR-421-3p mmu-miR-100-5p mmu-miR-297a-5p mmu-miR-466i-3p mmu-miR-466k mmu-miR-466m-3p
mmu-miR-3969 mmu-miR-99b-5p mmu-miR-466f-3p mmu-miR-129-5p mmu-miR-1960 mmu-miR-297b-5p mmu-miR-362-3p mmu-miR-148b-3p mmu-miR-329-3p mmu-miR-124-3p mmu-miR-99a-5p mmu-miR-297c-5p mmu-miR-676-3p mmu-miR-466n-3p mmu-miR-677-5p mmu-miR-466l-5p mmu-miR-190a-5p mmu-miR-26a-5p mmu-miR-3082-3p

microRNA set: glutamate receptor signaling pathway (GO:0007215)
